# PMC7276919 F4

Organism: Homo sapiens
Source: Enrichr library PFOCR Pathways 2023
Set type: genes read from a pathway figure of a published paper
Resource: https://pfocr.wikipathways.org/

Genes (9):
DHX9 MAVS IRF3 TRAF6 DDX41 IRF7 TBK1 DHX36 CGAS

Study: PMC7276919
